# organellar large ribosomal subunit

Organism: Homo sapiens
Source: Harmonizome dataset COMPARTMENTS Curated Protein Localization Evidence Scores
Set type: cellular component
Association: protein-cellular component associations by integrating evidence from manual literature curation
Measurement: association by literature curation

The larger of the two subunits of an organellar ribosome. Two sites on the ribosomal large subunit are involved in translation: the aminoacyl site (A site) and peptidyl site (P site). (Gene Ontology, GO_0000315)

Genes (15):
MRPL36, MRPL3, MRPL58, MRPL41, MTERF4, MRPL27, NSUN4, MRPL13, MRPL12, MRPL23, MRPS24, MRPL55, MRPL51, MRPL52, MRPL10
